Disease: Pruritus
Species: Mus musculus
Database: Rat Genome Database disease ontology annotations
Description: An intense itching sensation that produces the urge to rub or scratch the skin to obtain relief.
Identifier: DOID:9006202
Synonyms: Itching; Pruritis
Parent terms: is a skin disease; is a Skin Manifestations
Child terms with annotated genes: Trichohepatoneurodevelopmental Syndrome (1); Pruritus, Hereditary Localized (1)
Evidence codes: IMP mutant phenotype; ISO sequence orthology

Genes annotated directly (26):
- Hrh1 (histamine receptor H1): ISO from CTD PMID:19652466
- Tac1 (tachykinin 1): ISO from CTD PMID:19652466
- Abcb11 (ATP-binding cassette, sub-family B member 11): ISO from ClinVar PMID:10579978; ISO from CTD PMID:18049162
- Pdyn (prodynorphin): ISO from CTD PMID:29669290
- Aloxe3 (arachidonate lipoxygenase 3): ISO from ClinVar PMID:16116617
- Pdha1 (pyruvate dehydrogenase E1 alpha 1): ISO from ClinVar PMID:25741868
- Spink5 (serine peptidase inhibitor, Kazal type 5): ISO from ClinVar PMID:11511292
- Artn (artemin): ISO from CTD PMID:27869817
- Cul4b (cullin 4B): ISO from ClinVar PMID:25741868
- Oprm1 (opioid receptor, mu 1): ISO from CTD PMID:27192616
- Slc5a6 (solute carrier family 5 (sodium-dependent vitamin transporter), member 6): ISO from ClinVar PMID:25741868
- Abcb4 (ATP-binding cassette, sub-family B member 4): ISO from ClinVar PMID:12891548
- Tpsab1 (tryptase alpha/beta 1): ISO from CTD PMID:27749843
- Ahr (aryl-hydrocarbon receptor): ISO from CTD PMID:27869817
- Nmb (neuromedin B): ISO from CTD PMID:29669290
- Atp8b1 (ATPase, class I, type 8B, member 1): ISO from ClinVar PMID:25741868
- Grp (gastrin releasing peptide): ISO from CTD PMID:29669290
- F2rl1 (F2R like trypsin receptor 1): ISO from CTD PMID:19712758
- Alox12b (arachidonate 12-lipoxygenase, 12R type): ISO from ClinVar PMID:25741868
- Plec (plectin): ISO from ClinVar PMID:25741868
- Hrh4 (histamine receptor H4): ISO from CTD PMID:19652466
- Col7a1 (collagen, type VII, alpha 1): ISO from ClinVar PMID:19344236
- Cad (carbamoyl-phosphate synthetase 2, aspartate transcarbamylase, and dihydroorotase): ISO from ClinVar PMID:25741868
- Grk2 (G protein-coupled receptor kinase 2): severity, IMP PMID:29530536
- Scn9a (sodium channel, voltage-gated, type IX, alpha): ISO from CTD PMID:24820863
- Mpo (myeloperoxidase): ISO from ClinVar PMID:15108282

Further genes annotated to more specific terms (2):
Ccdc47, Scnn1b
